DYSTONIA 12
Homo sapiens, DisGeNET, all sources

UMLS: C1868681
Class: Disease or Syndrome

Score 0.3 or more (1):
- ATP1A3 (ATPase Na+/K+ transporting subunit alpha 3)

Score below 0.1, mostly text-mined (8):
- GCH1 (GTP cyclohydrolase 1)
- TOR1A (torsin family 1 member A)
- PRKN (parkin RBR E3 ubiquitin protein ligase)
- SLC2A1 (solute carrier family 2 member 1)
- HSP90B2P (heat shock protein 90 beta family member 2, pseudogene)
- PRKRA (protein activator of interferon induced protein kinase EIF2AK2)
- CIT (citron rho-interacting serine/threonine kinase)
- PNKD (PNKD metallo-beta-lactamase domain containing)
